NEFAZODONE
Homo sapiens, DGIdb

Targets (11):
- ABCB1 (ATP binding cassette subfamily B member 1): PharmGKB
- ADRA1A (adrenoceptor alpha 1A): TEND, TdgClinicalTrial
- ADRA1B (adrenoceptor alpha 1B): TEND, TdgClinicalTrial
- CYP2D6 (cytochrome P450 family 2 subfamily D member 6 (gene/pseudogene)): FDA, PharmGKB
- CYP3A4 (cytochrome P450 family 3 subfamily A member 4): inhibitor; GuideToPharmacology
- FKBP5 (FKBP prolyl isomerase 5): PharmGKB
- HTR1B (5-hydroxytryptamine receptor 1B): PharmGKB
- HTR2A (5-hydroxytryptamine receptor 2A): inhibitor; GuideToPharmacology, TEND, TdgClinicalTrial
- HTR2C (5-hydroxytryptamine receptor 2C): TTD
- SLC6A2 (solute carrier family 6 member 2): inhibitor; GuideToPharmacology, TEND, TdgClinicalTrial
- SLC6A4 (solute carrier family 6 member 4): inhibitor; GuideToPharmacology, TEND, TdgClinicalTrial
